# abnormal white adipose tissue amount

Organism: Mus musculus
Source: Mouse Genome Informatics, Mammalian Phenotype annotations of single-gene genotypes

anomaly in the quantity of the white fat-storing cells/tissue

Genes whose perturbation gives this phenotype (1):
- Bscl2 (BSCL2 lipid droplet biogenesis associated, seipin): Bscl2<tm1.1Lchan>/Bscl2<tm1.1Lchan> PMID:22269949

Further genes annotated to more specific terms (131):
Gpd2 C3 Adcyap1 Tkt Akr1b7 Lep Il11 Braf Mlxipl Htr4 Rai1 Pla2g1b Kl Vegfb Abcg8 Arv1 Crebbp Ucp1 Gpsm1 Id2 Ncoa3 Mirc33 Tmeff2 Crtc1 Lmna
Npy6r Lcn2 Sgms1 Snrk Mir378a Eif4ebp1 Lipa Fen1 Pyy Cbl Chd2 Gusb Cxcl14 Prdx3 Cnot6l Ntsr1 Clstn3 Mir22 Brs3 Fgf21 Pck1 Gprc6a Scd1 Gh Lyplal1
Alms1 Fgl1 Lrrc8c Ppargc1b Myc Tbc1d1 Cebpa Pdyn Mark2 Npy2r Gnas Gdf15 Hrh1 Htr2c Amer1 Il18 Hdc Or12d17 Dnajb4 Lztfl1 Agpat2 Igfbp3 Slc25a24 E2f3 Sirt1
Prlh Rbl1 Arid5b Prkar2b Pnpla2 Aebp1 Ghr Apoc3 Dock7 Adipor1 Dnajc15 Cidec Nos3 Opa3 Snap25 Kdm3a Glra1 Zdhhc13 Pparg Otp Ptpn1 Mark3 Esr1 Sim1 Phf6
Pcsk1 Ache Ces1d Adgra1 Ad Rhbdf1 Hr Phyh Ncor2 Cav1 C1qtnf2 Nipbl Gdf3 Sh3pxd2b Ankrd26 Npy4r Alkal2 Ffar4 Vgf Impact Epg5 Abcg5 Gatm Nos2 Rps6ka3
Acot13 Aida Abca7 Lipe Npffr2 Igf2bp2

Identifier: MP:0001781
Synonyms: abnormal WAT amount
Parent terms: is a abnormal white adipose tissue morphology; is a abnormal adipose tissue amount
Child terms with annotated genes: increased white adipose tissue amount (47); decreased white adipose tissue amount (89)
